microRNA set: Mitochondrial translation initiation
Species: Homo sapiens
Database: miEAA, miRPathDB Reactome mature

microRNAs (3):
- hsa-miR-1243
- hsa-miR-16-5p
- hsa-miR-3654
